DNAJB13
Homo sapiens, miEAA, miRTarBase mature

microRNAs (60):
hsa-miR-302d-3p hsa-miR-1228-3p hsa-miR-4713-5p hsa-miR-520e-3p hsa-miR-1208 hsa-miR-520b-3p hsa-miR-532-3p hsa-miR-3652 hsa-miR-20b-5p hsa-miR-4430 hsa-miR-3116 hsa-miR-504-3p hsa-miR-302c-3p hsa-miR-519d-3p hsa-miR-3135b hsa-miR-520g-3p hsa-miR-4284 hsa-miR-5698 hsa-miR-373-3p hsa-miR-20a-5p hsa-miR-122-5p hsa-miR-1915-3p hsa-miR-1304-3p hsa-miR-4731-5p hsa-miR-520a-3p
hsa-miR-6800-3p hsa-miR-520d-3p hsa-miR-526b-3p hsa-miR-150-5p hsa-miR-302a-3p hsa-miR-520c-3p hsa-miR-372-3p hsa-miR-6760-3p hsa-miR-4772-3p hsa-miR-6499-3p hsa-miR-7109-3p hsa-miR-7107-5p hsa-miR-6840-3p hsa-miR-106a-5p hsa-miR-24-3p hsa-miR-302b-3p hsa-miR-6764-5p hsa-miR-4726-3p hsa-miR-6736-3p hsa-miR-93-5p hsa-miR-520h hsa-miR-17-5p hsa-miR-143-5p hsa-miR-186-3p hsa-miR-6726-3p
hsa-miR-216a-5p hsa-miR-1234-3p hsa-miR-5589-5p hsa-miR-512-3p hsa-miR-6890-3p hsa-miR-8057 hsa-miR-106b-5p hsa-miR-302e hsa-miR-2116-3p hsa-miR-6787-3p
